Organism: Homo sapiens
Source: ChEA3, GTEx co-expression library
Content: the 300 genes whose expression follows the factor's most closely across GTEx samples

Co-expressed genes (300):
MED26, VRK3, FAM209A, NUP214, SIRPD, SOFU1, ANKMY1, FAM209B, FAM238A, FBRS, CMTM1, TESMIN, ISG20L2, BRAP, CFAP92, PHKG2, CATSPER1, ACRBP, CMTM2, LRWD1, C2orf42, ARRDC5, WDR53, SPATC1, TSSK4,
PPM1G, EGLN2, NUTM1, IQCN, DRICH1, CCDC87, LEF1-AS1, YBX2, RAE1, MRGBP, GGA1, RNF32, CCDC157, FBXO24, SRRM2-AS1, C1orf167, C1orf56, FNDC11, CATSPERG, ATRIP, C16orf96, CPA5, TULP2, PCSK4, ROPN1L,
ARMC12, PHF7, TBL2, C12orf42, VCF1, SWT1, OR2H1, FAM186B, ZFAND4, TEX22, PFN4, SPATA31D1, DNAH8, SAYSD1, C16orf90, RPGRIP1, COX6B2, HSPA1L, RBMXL2, ZNF473, EXD1, WDR87, WDR62, PROCA1, IRAG1-AS1,
FAM229A, SLC22A14, LINC01191, NUP210L, DNAAF8, SPATA31F1, CCDC116, ODF2, DRC7, SPACA4, PABPC3, GARIN5B, FAM221B, CCER1, CFAP184, GTSF1, PAOX, DDX20, ACTL10, KDM4D, CHCT1, RSPH6A, SLC26A8, LINC02901, AGBL5,
SPACA1, BAG6, SPATA31G1, ATP8B3, C9orf43, H3-5, C16orf95, LYZL4, GK3, CALR3, SYCE3, TTC21A, ACR, RPL10L, SPATA33, RGSL1, TBATA, TCAM1P, SOX30, CCDC27, SPDYA, HDGFL1, HSF5, DOT1L, SMG7-AS1,
CATSPER4, IZUMO4, SHCBP1L, RUVBL2, KRT18P55, TBC1D28, MARCHF10, TEX38, KLHL10, PRR22, MAP3K14-AS1, FAM217A, SHARPIN, ATP1A4, IHO1, CNTD1, ACTL7B, IL13, SAMD15, IRGC, KCTD19, GOLGA2P9, NUP98, SENP1, GGN,
APH1B, ADAD2, MROH2B, ZMYND10, TSPAN16, TSKS, PRMT5-AS1, SPACA3, HSF2BP, LINC01471, NDUFV2-AS1, PRKACG, ROPN1, RFPL3S, ADAM29, ZNF541, AURKC, SUN5, DDI1, TTLL13, MAEL, STAG3, ZNRF4, DRC5, PAPOLB,
CCDC158, GOLGA6L7, ACRV1, ITPRIPL1, LINC01206, SPMAP2, CCDC185, CCDC182, LINC01095, CCDC42, CLPB, DSCR8, LRRC74A, ZPBP2, DRC10, PRSS54, MYCBPAP, DEUP1, STPG3, C11orf65, H1-7, BOD1L2, LRRC36, UBL4B, CCHCR1,
FKBP6, SPATA3-AS1, JARID2-AS1, BTG4, ERICH6, TXNDC2, ZPBP, LYZL2, ABHD1, MEIOC, PPP6R1, MARCHF11, TMEM239, TMEM270, TMEM210, RNF148, DSCR9, TBC1D21, MOV10L1, SEPTIN12, TPD52L3, FBXW5, SLC9B1, ERVW-1, CFAP97D1,
ATP6V1E2, NT5C1B, CEP295NL, COX8C, HENMT1, TEKT3, LINC00658, SLFNL1, PRPS1L1, ACTRT2, TMEM225B, ADAM30, RSPH9, KIF2C, SLC6A16, LINC00567, GLB1L, FAM186A, SRRM5, SLCO6A1, TSACC, CAPN11, GAPDHS, CSMD2-AS1, CIMIP4,
BOLL, STKLD1, LINC01304, AXDND1, MFSD6L, SAXO1, GARIN1B, DDX4, SPATA32, WBP2NL, TCP11, ZMYND15, PRR30, C1orf94, IZUMO2, CUL3, PDHA2, USP29, FTMT, CCDC136, SPINK2, EFCAB6, ACTL7A, TLE4, MROH5,
C20orf141, GK2, SAP130, PCYT2, CETN1, CATSPERD, CNBD2, CIMIP2A, ZC3H11D, PHACTR2-AS1, SPATA19, CCT8L2, DMRTC2, GARIN1A, RNF17, SPACA7, DCAF1, ERICH2, BRDT, IQCF3, TMEM191C, RIBC2, CATSPERZ, SPATA46, SMKR1

Transcription factor: ZNF646 (zinc finger protein 646)
